Gene set: antrocin
Species: Homo sapiens
Database: Harmonizome dataset CTD Gene-Chemical Interactions
Link: http://ctdbase.org/detail.go?type=chem&acc=C558369
Set type: chemical
Association: gene-chemical associations by manual literature curation
Measurement: association by literature curation

Genes (8):
PARP1, MTOR, BIRC5, CASP3, BCL2L1, RELA, GSK3B, BCL2
